Organism: Saccharomyces cerevisiae S288C
Source: Gene Ontology annotations
Aspect: biological process
Evidence codes: IBA biological aspect of ancestor; IDA direct assay; IGI genetic interaction; IMP mutant phenotype

Genes annotated directly (2):
- FBA1 (fructose-bisphosphate aldolase FBA1): involved in, IGI with UniProtKB:P07764 PMID:8435847; IMP PMID:8435847
- PGI1 (glucose-6-phosphate isomerase): involved in, IDA PMID:1730590; IDA PMID:6572382

Genes annotated directly: involved in, IBA (5):
GPM3 PFK2 GPM1 PFK1 GPM2

GO term: canonical glycolysis
The glycolytic process that begins with the conversion of glucose to glucose-6-phosphate by glucokinase activity. Glycolytic processes are the chemical reactions and pathways resulting in the breakdown of a carbohydrate into pyruvate, with the concomitant production of a small amount of ATP.
Identifier: GO:0061621
Parent terms: is a glucose catabolic process; is a glycolytic process through glucose-6-phosphate
